Organism: Xenopus laevis
Source: Alliance of Genome Resources disease annotations
Evidence codes: IEA electronic annotation

Associated genes (363):
- abl1.L: marker via orthology, IEA based on ABL1 (Hsa) | implicated via orthology, IEA based on ABL1 (Hsa)
- abl1.S: implicated via orthology, IEA based on ABL1 (Hsa) | marker via orthology, IEA based on ABL1 (Hsa)
- ada.2.S: marker via orthology, IEA based on ADA (Hsa)
- ada.L: marker via orthology, IEA based on ADA (Hsa)
- ada.S: marker via orthology, IEA based on ADA (Hsa)
- adam10.L (ADAM metallopeptidase domain 10 L homeolog): marker via orthology, IEA based on ADAM10 (Hsa)
- adam10.S: marker via orthology, IEA based on ADAM10 (Hsa)
- adam28.2.L: marker via orthology, IEA based on ADAM28 (Hsa)
- adam28.2.S: marker via orthology, IEA based on ADAM28 (Hsa)
- adgrb1.L: marker via orthology, IEA based on ADGRB1 (Hsa)
- adgrb1.S: marker via orthology, IEA based on ADGRB1 (Hsa)
- adm.L: marker via orthology, IEA based on ADM (Hsa)
- adm.S: marker via orthology, IEA based on ADM (Hsa)
- aff4.L: marker via orthology, IEA based on AFF4 (Hsa)
- aff4.S: marker via orthology, IEA based on AFF4 (Hsa)
- akt1.L: implicated via orthology, IEA based on AKT1 (Hsa) | marker via orthology, IEA based on AKT1 (Hsa)
- akt1.S: marker via orthology, IEA based on AKT1 (Hsa) | implicated via orthology, IEA based on AKT1 (Hsa)
- akt2.L: marker via orthology, IEA based on AKT2 (Hsa)
- akt2.S: marker via orthology, IEA based on AKT2 (Hsa)
- alx4.L: implicated via orthology, IEA based on ALX4 (Hsa)
- alx4.S: implicated via orthology, IEA based on ALX4 (Hsa)
- amer1.L: marker via orthology, IEA based on AMER1 (Hsa) | implicated via orthology, IEA based on AMER1 (Hsa)
- amer1.S: implicated via orthology, IEA based on AMER1 (Hsa) | marker via orthology, IEA based on AMER1 (Hsa)
- antxr1.L: marker via orthology, IEA based on ANTXR1 (Hsa)
- antxr1.S: marker via orthology, IEA based on ANTXR1 (Hsa)
- apc.L: implicated via orthology, IEA based on APC (Hsa)
- apc.S: implicated via orthology, IEA based on APC (Hsa)
- arid1a.L: marker via orthology, IEA based on ARID1A (Hsa)
- arid1a.S: marker via orthology, IEA based on ARID1A (Hsa)
- arid2.L (AT-rich interaction domain 2 L homeolog): implicated via orthology, IEA based on ARID2 (Hsa)
- arid2.S: implicated via orthology, IEA based on ARID2 (Hsa)
- asap3.L: marker via orthology, IEA based on ASAP3 (Hsa)
- atf7.L: marker via orthology, IEA based on ATF7 (Hsa)
- atf7.S: marker via orthology, IEA based on ATF7 (Hsa)
- atm.L: marker via orthology, IEA based on ATM (Hsa)
- aurka.L: implicated via orthology, IEA based on AURKA (Hsa)
- aurka.S: implicated via orthology, IEA based on AURKA (Hsa)
- axin2l.L (axin 2 like L homeolog): implicated via orthology, IEA based on AXIN2 (Hsa)
- axin2l.S: implicated via orthology, IEA based on AXIN2 (Hsa)
- bambi.L: marker via orthology, IEA based on BAMBI (Hsa)
- bambi.S: marker via orthology, IEA based on BAMBI (Hsa)
- barhl2.L: marker via orthology, IEA based on BARHL2 (Hsa)
- barhl2.S: marker via orthology, IEA based on BARHL2 (Hsa)
- bax.L: implicated via orthology, IEA based on BAX (Hsa)
- bax.S: implicated via orthology, IEA based on BAX (Hsa)
- bcor.L: implicated via orthology, IEA based on BCOR (Hsa)
- bcor.S: implicated via orthology, IEA based on BCOR (Hsa)
- birc2.L: marker via orthology, IEA based on BIRC2 (Hsa)
- birc2.S: marker via orthology, IEA based on BIRC2 (Hsa)
- birc5.L: marker via orthology, IEA based on BIRC5 (Hsa)
- birc5.S: marker via orthology, IEA based on BIRC5 (Hsa)
- birc5l.L: marker via orthology, IEA based on BIRC5 (Hsa)
- birc5l.S: marker via orthology, IEA based on BIRC5 (Hsa)
- braf.L: implicated via orthology, IEA based on BRAF (Hsa)
- braf.S: implicated via orthology, IEA based on BRAF (Hsa)
- brca1.L: marker via orthology, IEA based on BRCA1 (Hsa) | implicated via orthology, IEA based on BRCA1 (Hsa)
- brca2.L: marker via orthology, IEA based on BRCA2 (Hsa)
- brip1.L: marker via orthology, IEA based on BRIP1 (Hsa) | implicated via orthology, IEA based on BRIP1 (Hsa)
- btk.L: marker via orthology, IEA based on BTK (Hsa)
- bub1.L: implicated via orthology, IEA based on BUB1 (Hsa)
- bub1b.L: implicated via orthology, IEA based on BUB1B (Hsa)
- calr.L: marker via orthology, IEA based on CALR (Hsa)
- calr.S: marker via orthology, IEA based on CALR (Hsa)
- casp9.S: implicated via orthology, IEA based on CASP9 (Hsa)
- cbl.L: marker via orthology, IEA based on CBL (Hsa)
- cbl.S: marker via orthology, IEA based on CBL (Hsa)
- ccnd1.L: implicated via orthology, IEA based on CCND1 (Hsa)
- ccnd1.S: implicated via orthology, IEA based on CCND1 (Hsa)
- ccnd2.L (cyclin D2 L homeolog): marker via orthology, IEA based on CCND2 (Hsa)
- ccnd2.S: marker via orthology, IEA based on CCND2 (Hsa)
- cdc73.L (cell division cycle 73 L homeolog): marker via orthology, IEA based on CDC73 (Hsa)
- cdc73.S: marker via orthology, IEA based on CDC73 (Hsa)
- chd4.L: implicated via orthology, IEA based on CHD4 (Hsa) | marker via orthology, IEA based on CHD4 (Hsa)
- chd4.S: implicated via orthology, IEA based on CHD4 (Hsa) | marker via orthology, IEA based on CHD4 (Hsa)
- chek2.L: implicated via orthology, IEA based on CHEK2 (Hsa)
- ctnnb1.L: marker via orthology, IEA based on CTNNB1 (Hsa)
- ctnnb1.S: marker via orthology, IEA based on CTNNB1 (Hsa)
- ctnnbl1.L: implicated via orthology, IEA based on CTNNBL1 (Hsa)
- ctnnbl1.S (catenin beta like 1 S homeolog): implicated via orthology, IEA based on CTNNBL1 (Hsa)
- ctps2.L: marker via orthology, IEA based on CTPS2 (Hsa)
- cxcr4.L: marker via orthology, IEA based on CXCR4 (Hsa)
- cxcr4.S: marker via orthology, IEA based on CXCR4 (Hsa)
- cyp24a1.L (cytochrome P450 family 24 subfamily A member 1 L homeolog): marker via orthology, IEA based on CYP24A1 (Hsa) | implicated via orthology, IEA based on CYP24A1 (Hsa)
- cyp24a1.S: implicated via orthology, IEA based on CYP24A1 (Hsa) | marker via orthology, IEA based on CYP24A1 (Hsa)
- cyp2k4.4.L: implicated via orthology, IEA based on CYP2E1 (Hsa)
- dab2ip.L: marker via orthology, IEA based on DAB2IP (Hsa)
- dab2ip.S: marker via orthology, IEA based on DAB2IP (Hsa)
- dcc.L: implicated via orthology, IEA based on DCC (Hsa)
- dcc.S: implicated via orthology, IEA based on DCC (Hsa)
- ddr1.L: marker via orthology, IEA based on DDR1 (Hsa)
- ddr1.S: marker via orthology, IEA based on DDR1 (Hsa)
- ddr2.L: implicated via orthology, IEA based on DDR2 (Hsa)
- ddr2.S (discoidin domain receptor tyrosine kinase 2 S homeolog): implicated via orthology, IEA based on DDR2 (Hsa)
- ddr2l.S: implicated via orthology, IEA based on DDR2 (Hsa)
- ddx3x.L: marker via orthology, IEA based on DDX3X (Hsa)
- ddx3x.S: marker via orthology, IEA based on DDX3X (Hsa)
- dicer1.L: implicated via orthology, IEA based on DICER1 (Hsa) | marker via orthology, IEA based on DICER1 (Hsa)
- dicer1.S: marker via orthology, IEA based on DICER1 (Hsa) | implicated via orthology, IEA based on DICER1 (Hsa)
- dlc1.L: implicated via orthology, IEA based on DLC1 (Hsa)
- dlc1.S: implicated via orthology, IEA based on DLC1 (Hsa)
- dsn1.L: marker via orthology, IEA based on DSN1 (Hsa)
- eef1e1.L: marker via orthology, IEA based on EEF1E1 (Hsa)
- eef2.2.S: marker via orthology, IEA based on EEF2 (Hsa)
- eef2.L: marker via orthology, IEA based on EEF2 (Hsa)
- eef2.S: marker via orthology, IEA based on EEF2 (Hsa)
- egfr.L: marker via orthology, IEA based on EGFR (Hsa) | implicated via orthology, IEA based on EGFR (Hsa)
- egfr.S (epidermal growth factor receptor S homeolog): marker via orthology, IEA based on EGFR (Hsa) | implicated via orthology, IEA based on EGFR (Hsa)
- eif5a2.L: marker via orthology, IEA based on EIF5A (Hsa)
- eif5a2.S: marker via orthology, IEA based on EIF5A (Hsa)
- emx2.L: implicated via orthology, IEA based on EMX2 (Hsa)
- emx2.S: implicated via orthology, IEA based on EMX2 (Hsa)
- ep300.L: implicated via orthology, IEA based on EP300 (Hsa)
- ep300.S: implicated via orthology, IEA based on EP300 (Hsa)
- erbb4.L: implicated via orthology, IEA based on ERBB4 (Hsa)
- erbb4.S: implicated via orthology, IEA based on ERBB4 (Hsa)
- ercc1.L: implicated via orthology, IEA based on ERCC1 (Hsa) | marker via orthology, IEA based on ERCC1 (Hsa)
- ercc2.L: marker via orthology, IEA based on ERCC2 (Hsa)
- ercc3.L: marker via orthology, IEA based on ERCC3 (Hsa)
- ercc4.L: marker via orthology, IEA based on ERCC4 (Hsa)
- ercc6l.L: marker via orthology, IEA based on ERCC6L (Hsa)
- esr2.L: implicated via orthology, IEA based on ESR2 (Hsa)
- ezh2.L: marker via orthology, IEA based on EZH2 (Hsa) | implicated via orthology, IEA based on EZH2 (Hsa)
- ezh2.S: implicated via orthology, IEA based on EZH2 (Hsa) | marker via orthology, IEA based on EZH2 (Hsa)
- f7.S: implicated via orthology, IEA based on F7 (Hsa)
- fasn.L: marker via orthology, IEA based on FASN (Hsa)
- fat1.L: implicated via orthology, IEA based on FAT1 (Hsa)
- fat1.S: implicated via orthology, IEA based on FAT1 (Hsa)
- fgfr3.L: implicated via orthology, IEA based on FGFR3 (Hsa)
- fgfr3.S (fibroblast growth factor receptor 3 (achondroplasia, thanatophoric dwarfism) S homeolog): implicated via orthology, IEA based on FGFR3 (Hsa)
- flcn.S: implicated via orthology, IEA based on FLCN (Hsa)
- fosl2.L: marker via orthology, IEA based on FOSL2 (Hsa)
- fosl2.S: marker via orthology, IEA based on FOSL2 (Hsa)
- foxa1.L: marker via orthology, IEA based on FOXA1 (Hsa)
- foxa1.S: marker via orthology, IEA based on FOXA1 (Hsa)
- foxp3.L: implicated via orthology, IEA based on FOXP3 (Hsa)
- foxp3.S: implicated via orthology, IEA based on FOXP3 (Hsa)
- gad1.2.L: marker via orthology, IEA based on GAD1 (Hsa)
- gad1.2.S: marker via orthology, IEA based on GAD1 (Hsa)
- gad1.L: marker via orthology, IEA based on GAD1 (Hsa)
- gad1.S: marker via orthology, IEA based on GAD1 (Hsa)
- galnt12.L: implicated via orthology, IEA based on GALNT12 (Hsa)
- gata1.L: marker via orthology, IEA based on GATA1 (Hsa)
- gata1.S: marker via orthology, IEA based on GATA1 (Hsa)
- gclc.L: marker via orthology, IEA based on GCLC (Hsa)
- gclc.S: marker via orthology, IEA based on GCLC (Hsa)
- gli1.L: marker via orthology, IEA based on GLI1 (Hsa)
- gli1.S (GLI family zinc finger 1 S homeolog): marker via orthology, IEA based on GLI1 (Hsa)
- gpx1.L: implicated via orthology, IEA based on GPX1 (Hsa) | marker via orthology, IEA based on GPX1 (Hsa)
- gpx1.S: marker via orthology, IEA based on GPX1 (Hsa) | implicated via orthology, IEA based on GPX1 (Hsa)
- gpx2.L: marker via orthology, IEA based on GPX2 (Hsa)
- gpx2.S: marker via orthology, IEA based on GPX2 (Hsa)
- gpx4.L: implicated via orthology, IEA based on GPX4 (Hsa)
- gpx4.S: implicated via orthology, IEA based on GPX4 (Hsa)
- grin2a.L: implicated via orthology, IEA based on GRIN2A (Hsa)
- grin2a.S: implicated via orthology, IEA based on GRIN2A (Hsa)
- grp.L: marker via orthology, IEA based on GRP (Hsa)
- grp.S: marker via orthology, IEA based on GRP (Hsa)
- gstm1.S (glutathione S-transferase mu 1 S homeolog): implicated via orthology, IEA based on GSTM1 (Hsa)
- gstt1.L: implicated via orthology, IEA based on GSTT1 (Hsa)
- hdac1.L: marker via orthology, IEA based on HDAC1 (Hsa)
- hdac1.S: marker via orthology, IEA based on HDAC1 (Hsa)
- hdac3.S: marker via orthology, IEA based on HDAC3 (Hsa)
- hdac5.L: marker via orthology, IEA based on HDAC5 (Hsa)
- hdac5.S: marker via orthology, IEA based on HDAC5 (Hsa)
- hdac7.L: marker via orthology, IEA based on HDAC7 (Hsa)
- hdac7.S (histone deacetylase 7 S homeolog): marker via orthology, IEA based on HDAC7 (Hsa)
- hif1a.L: marker via orthology, IEA based on HIF1A (Hsa)
- hif1a.S: marker via orthology, IEA based on HIF1A (Hsa)
- hnf1a.L: implicated via orthology, IEA based on HNF1A (Hsa)
- hnf1a.S: implicated via orthology, IEA based on HNF1A (Hsa)
- hnrnpk.L: marker via orthology, IEA based on HNRNPK (Hsa)
- hnrnpk.S: marker via orthology, IEA based on HNRNPK (Hsa)
- hnrnpu.L (heterogeneous nuclear ribonucleoprotein U (scaffold attachment factor A) L homeolog): marker via orthology, IEA based on HNRNPU (Hsa)
- hnrnpu.S: marker via orthology, IEA based on HNRNPU (Hsa)
- hspa8.L (heat shock protein family A (Hsp70) member 8 L homeolog): marker via orthology, IEA based on HSPA8 (Hsa)
- htra1.L: marker via orthology, IEA based on HTRA1 (Hsa)
- htra1.S: marker via orthology, IEA based on HTRA1 (Hsa)
- htra2.S: marker via orthology, IEA based on HTRA2 (Hsa)
- ier2.L: implicated via orthology, IEA based on IER2 (Hsa)
- ier2.S: implicated via orthology, IEA based on IER2 (Hsa)
- ikzf1.L: implicated via orthology, IEA based on IKZF1 (Hsa)
- ikzf1.S: implicated via orthology, IEA based on IKZF1 (Hsa)
- il6.L: implicated via orthology, IEA based on IL6 (Hsa)
- il6.S: implicated via orthology, IEA based on IL6 (Hsa)
- irs4.L: marker via orthology, IEA based on IRS4 (Hsa)
- irs4.S: marker via orthology, IEA based on IRS4 (Hsa)
- itpkc.L (inositol-trisphosphate 3-kinase C L homeolog): implicated via orthology, IEA based on ITPKC (Hsa)
- itpkc.S: implicated via orthology, IEA based on ITPKC (Hsa)
- jak1.L: implicated via orthology, IEA based on JAK1 (Hsa)
- jak1.S: implicated via orthology, IEA based on JAK1 (Hsa)
- kdm3b.L: marker via orthology, IEA based on KDM3B (Hsa)
- kdm3b.S: marker via orthology, IEA based on KDM3B (Hsa)
- kdm4b.L: implicated via orthology, IEA based on KDM4B (Hsa)
- kdm5c.L: marker via orthology, IEA based on KDM5C (Hsa)
- kdm5c.S: marker via orthology, IEA based on KDM5C (Hsa)
- kdm6a.L: implicated via orthology, IEA based on KDM6A (Hsa)
- kdm6a.S: implicated via orthology, IEA based on KDM6A (Hsa)
- kdr.L: implicated via orthology, IEA based on KDR (Hsa)
- kdr.S: implicated via orthology, IEA based on KDR (Hsa)
- kif18a.L: marker via orthology, IEA based on KIF18A (Hsa)
- kif2c.L: marker via orthology, IEA based on KIF2C (Hsa)
- kif2c.S: marker via orthology, IEA based on KIF2C (Hsa)
- krasl.L: implicated via orthology, IEA based on KRAS (Hsa)
- krasl.S: implicated via orthology, IEA based on KRAS (Hsa)
- l1cam.S: marker via orthology, IEA based on L1CAM (Hsa)
- lats2.L: marker via orthology, IEA based on LATS2 (Hsa)
- lats2.S: marker via orthology, IEA based on LATS2 (Hsa)
- lif.L: marker via orthology, IEA based on LIF (Hsa)
- lif.S: marker via orthology, IEA based on LIF (Hsa)
- lig4.L: implicated via orthology, IEA based on LIG4 (Hsa)
- lox.L: marker via orthology, IEA based on LOX (Hsa)
- lox.S: marker via orthology, IEA based on LOX (Hsa)
- lrp1b.L: implicated via orthology, IEA based on LRP1B (Hsa)
- lrp1b.S: implicated via orthology, IEA based on LRP1B (Hsa)
- map2k4.L: implicated via orthology, IEA based on MAP2K4 (Hsa)
- map2k4.S: implicated via orthology, IEA based on MAP2K4 (Hsa)
- map3k8.L: marker via orthology, IEA based on MAP3K8 (Hsa)
- map3k8.S: marker via orthology, IEA based on MAP3K8 (Hsa)
- map4k4.L: marker via orthology, IEA based on MAP4K4 (Hsa)
- map4k4.S: marker via orthology, IEA based on MAP4K4 (Hsa)
- mcc.L: implicated via orthology, IEA based on MCC (Hsa)
- mcc.S: implicated via orthology, IEA based on MCC (Hsa)
- mcl1.L: marker via orthology, IEA based on MCL1 (Hsa)
- mcl1.S: marker via orthology, IEA based on MCL1 (Hsa)
- mlh1.S: implicated via orthology, IEA based on MLH1 (Hsa)
- mlh3.L: implicated via orthology, IEA based on MLH3 (Hsa)
- mmp2.S: marker via orthology, IEA based on MMP2 (Hsa)
- mmp9.2.L: marker via orthology, IEA based on MMP9 (Hsa)
- mmp9.2.S: marker via orthology, IEA based on MMP9 (Hsa)
- mmp9.S: marker via orthology, IEA based on MMP9 (Hsa)
- msh2.L: implicated via orthology, IEA based on MSH2 (Hsa)
- myc.L: implicated via orthology, IEA based on MYC (Hsa)
- myc.S: implicated via orthology, IEA based on MYC (Hsa)
- myd88.L: implicated via orthology, IEA based on MYD88 (Hsa) | marker via orthology, IEA based on MYD88 (Hsa)
- myd88.S: implicated via orthology, IEA based on MYD88 (Hsa) | marker via orthology, IEA based on MYD88 (Hsa)
- ndc80.L: marker via orthology, IEA based on NDC80 (Hsa)
- ndc80.S: marker via orthology, IEA based on NDC80 (Hsa)
- nelfcd.L: implicated via orthology, IEA based on NELFCD (Hsa)
- nf2.L: implicated via orthology, IEA based on NF2 (Hsa)
- nf2.S: implicated via orthology, IEA based on NF2 (Hsa)
- nras.L (neuroblastoma RAS viral (v-ras) oncogene homolog L homeolog): implicated via orthology, IEA based on NRAS (Hsa)
- ntrk3.L: implicated via orthology, IEA based on NTRK3 (Hsa)
- ntrk3.S: implicated via orthology, IEA based on NTRK3 (Hsa)
- nuf2.L: marker via orthology, IEA based on NUF2 (Hsa)
- nuf2.S: marker via orthology, IEA based on NUF2 (Hsa)
- osbp.L (oxysterol binding protein L homeolog): marker via orthology, IEA based on OSBP (Hsa)
- osbp.S: marker via orthology, IEA based on OSBP (Hsa)
- pbrm1.L: marker via orthology, IEA based on PBRM1 (Hsa)
- pdgfrl.L: implicated via orthology, IEA based on PDGFRL (Hsa)
- pdgfrl.S: implicated via orthology, IEA based on PDGFRL (Hsa)
- peli1.L: implicated via orthology, IEA based on PELI1 (Hsa)
- peli1.S: implicated via orthology, IEA based on PELI1 (Hsa)
- phox2b.L: implicated via orthology, IEA based on PHOX2B (Hsa)
- phox2b.S: implicated via orthology, IEA based on PHOX2B (Hsa)
- pik3ca.L: implicated via orthology, IEA based on PIK3CA (Hsa)
- pik3ca.S: implicated via orthology, IEA based on PIK3CA (Hsa)
- pik3cb.L: marker via orthology, IEA based on PIK3CB (Hsa)
- pik3cb.S: marker via orthology, IEA based on PIK3CB (Hsa)
- pik3r1.L: marker via orthology, IEA based on PIK3R1 (Hsa)
- pik3r1.S: marker via orthology, IEA based on PIK3R1 (Hsa)
- plcg1.L: marker via orthology, IEA based on PLCG1 (Hsa)
- plcg1.S: marker via orthology, IEA based on PLCG1 (Hsa)
- pold1.L: implicated via orthology, IEA based on POLD1 (Hsa)
- pole.L: implicated via orthology, IEA based on POLE (Hsa)
- pot1.L: marker via orthology, IEA based on POT1 (Hsa) | implicated via orthology, IEA based on POT1 (Hsa)
- prdm1.L (PR domain 1 L homeolog): marker via orthology, IEA based on PRDM1 (Hsa)
- prdm1.S: marker via orthology, IEA based on PRDM1 (Hsa)
- prdx2.L: marker via orthology, IEA based on PRDX2 (Hsa)
- pten.L: marker via orthology, IEA based on PTEN (Hsa)
- pten.S: marker via orthology, IEA based on PTEN (Hsa)
- ptpn12.L: implicated via orthology, IEA based on PTPN12 (Hsa)
- ptpn12.S: implicated via orthology, IEA based on PTPN12 (Hsa)
- ptpn13.L (protein tyrosine phosphatase non-receptor type 13 L homeolog): implicated via orthology, IEA based on PTPN13 (Hsa)
- ptprt.L: implicated via orthology, IEA based on PTPRT (Hsa)
- ptprt.S: implicated via orthology, IEA based on PTPRT (Hsa)
- rac1.L (Rac family small GTPase 1 L homeolog): marker via orthology, IEA based on RAC1 (Hsa) | implicated via orthology, IEA based on RAC1 (Hsa)
- rad52.S: implicated via orthology, IEA based on RAD52 (Hsa)
- rad54b.L: implicated via orthology, IEA based on RAD54B (Hsa)
- rad54b.S: implicated via orthology, IEA based on RAD54B (Hsa)
- ramp2.L: marker via orthology, IEA based on RAMP2 (Hsa)
- ramp2.S: marker via orthology, IEA based on RAMP2 (Hsa)
- ramp3.L: marker via orthology, IEA based on RAMP3 (Hsa)
- rhoa.2.S: marker via orthology, IEA based on RHOA (Hsa)
- rhoa.L: marker via orthology, IEA based on RHOA (Hsa)
- rhoa.S: marker via orthology, IEA based on RHOA (Hsa)
- rictor.L: marker via orthology, IEA based on RICTOR (Hsa)
- rictor.S: marker via orthology, IEA based on RICTOR (Hsa)
- rnf43.L: implicated via orthology, IEA based on RNF43 (Hsa)
- rnf43.S (ring finger protein 43 S homeolog): implicated via orthology, IEA based on RNF43 (Hsa)
- septin9.L: implicated via orthology, IEA based on SEPTIN9 (Hsa)
- septin9.S: implicated via orthology, IEA based on SEPTIN9 (Hsa)
- serpina1.L: marker via orthology, IEA based on SERPINA1 (Hsa)
- serpina1.S: marker via orthology, IEA based on SERPINA1 (Hsa)
- serpinf1.L: marker via orthology, IEA based on SERPINF1 (Hsa)
- setd2.L: implicated via orthology, IEA based on SETD2 (Hsa)
- setd2.S: implicated via orthology, IEA based on SETD2 (Hsa)
- sh2b3.L (SH2B adaptor protein 3 L homeolog): implicated via orthology, IEA based on SH2B3 (Hsa)
- sh2b3.S: implicated via orthology, IEA based on SH2B3 (Hsa)
- shh.L: marker via orthology, IEA based on SHH (Hsa)
- shh.S: marker via orthology, IEA based on SHH (Hsa)
- slc7a5.L: marker via orthology, IEA based on SLC7A5 (Hsa)
- slc7a5.S (solute carrier family 7 member 5 S homeolog): marker via orthology, IEA based on SLC7A5 (Hsa)
- smad7.L: implicated via orthology, IEA based on SMAD7 (Hsa)
- smad7.S: implicated via orthology, IEA based on SMAD7 (Hsa)
- smarcc1.L (SWI/SNF related BAF chromatin remodeling complex subunit C1 L homeolog): marker via orthology, IEA based on SMARCC1 (Hsa)
- smarcc1.S: marker via orthology, IEA based on SMARCC1 (Hsa)
- smc2.L: marker via orthology, IEA based on SMC2 (Hsa)
- smc2.S: marker via orthology, IEA based on SMC2 (Hsa)
- smo.L: marker via orthology, IEA based on SMO (Hsa)
- smo.S: marker via orthology, IEA based on SMO (Hsa)
- snai1.S: marker via orthology, IEA based on SNAI1 (Hsa)
- socs1.L: implicated via orthology, IEA based on SOCS1 (Hsa)
- socs1.S (suppressor of cytokine signaling 1 S homeolog): implicated via orthology, IEA based on SOCS1 (Hsa)
- spop.L: marker via orthology, IEA based on SPOP (Hsa)
- spop.S: marker via orthology, IEA based on SPOP (Hsa)
- src.L: implicated via orthology, IEA based on SRC (Hsa)
- src.S: implicated via orthology, IEA based on SRC (Hsa)
- stim1.L: implicated via orthology, IEA based on STIM1 (Hsa)
- stim1.S: implicated via orthology, IEA based on STIM1 (Hsa)
- stk33.L: implicated via orthology, IEA based on STK33 (Hsa)
- stk33.S (serine/threonine kinase 33 S homeolog): implicated via orthology, IEA based on STK33 (Hsa)
- tbx3.L: marker via orthology, IEA based on TBX3 (Hsa)
- tbx3.S: marker via orthology, IEA based on TBX3 (Hsa)
- tcf3.L: marker via orthology, IEA based on TCF3 (Hsa) | implicated via orthology, IEA based on TCF3 (Hsa)
- tcf3.S (transcription factor 3 S homeolog): implicated via orthology, IEA based on TCF3 (Hsa) | marker via orthology, IEA based on TCF3 (Hsa)
- tcf7l2.L: implicated via orthology, IEA based on TCF7L2 (Hsa)
- tcf7l2.S: implicated via orthology, IEA based on TCF7L2 (Hsa)
- tes.L: marker via orthology, IEA based on TES (Hsa)
- tes.S: marker via orthology, IEA based on TES (Hsa)
- tet2.L: marker via orthology, IEA based on TET2 (Hsa)
- tet2.S: marker via orthology, IEA based on TET2 (Hsa)
- tgfb1.L: marker via orthology, IEA based on TGFB1 (Hsa)
- tgfb1.S (transforming growth factor beta 1 S homeolog): marker via orthology, IEA based on TGFB1 (Hsa)
- tgfb2.L: implicated via orthology, IEA based on TGFB2 (Hsa) | marker via orthology, IEA based on TGFB2 (Hsa)
- tgfb2.S: implicated via orthology, IEA based on TGFB2 (Hsa) | marker via orthology, IEA based on TGFB2 (Hsa)
- tgfbr1.L: implicated via orthology, IEA based on TGFBR1 (Hsa)
- tgfbr1.S: implicated via orthology, IEA based on TGFBR1 (Hsa)
- thbs1.L: marker via orthology, IEA based on THBS1 (Hsa)
- thbs1.S: marker via orthology, IEA based on THBS1 (Hsa)
- tlr2.L: implicated via orthology, IEA based on TLR2 (Hsa)
- tlr2.S: implicated via orthology, IEA based on TLR2 (Hsa)
- tp53.L: implicated via orthology, IEA based on TP53 (Hsa)
- tp53.S: implicated via orthology, IEA based on TP53 (Hsa)
- tp73.L: implicated via orthology, IEA based on TP73 (Hsa)
- tp73.S: implicated via orthology, IEA based on TP73 (Hsa)
- trpv3.L: implicated via orthology, IEA based on TRPV3 (Hsa)
- trpv3.S: implicated via orthology, IEA based on TRPV3 (Hsa)
- ttr.L: marker via orthology, IEA based on TTR (Hsa)
- ttr.S: marker via orthology, IEA based on TTR (Hsa)
- vegfa.L: marker via orthology, IEA based on VEGFA (Hsa)
- vegfa.S: marker via orthology, IEA based on VEGFA (Hsa)
- wrap53.L: marker via orthology, IEA based on WRAP53 (Hsa) | implicated via orthology, IEA based on WRAP53 (Hsa)
- xiap.L (X-linked inhibitor of apoptosis L homeolog): marker via orthology, IEA based on XIAP (Hsa)
- xiap.S: marker via orthology, IEA based on XIAP (Hsa)
- xpo1.L: implicated via orthology, IEA based on XPO1 (Hsa)
- xpo1.S: implicated via orthology, IEA based on XPO1 (Hsa)
- xpo5.S: implicated via orthology, IEA based on XPO5 (Hsa)
- xrcc1.L: implicated via orthology, IEA based on XRCC1 (Hsa)
- xrcc1.S (X-ray repair complementing defective repair in Chinese hamster cells 1 S homeolog): implicated via orthology, IEA based on XRCC1 (Hsa)
- yap1.L: marker via orthology, IEA based on YAP1 (Hsa)
- yap1.S: marker via orthology, IEA based on YAP1 (Hsa)
- zfhx3.L: marker via orthology, IEA based on ZFHX3 (Hsa)
- zfhx3.S: marker via orthology, IEA based on ZFHX3 (Hsa)

Further genes annotated to more specific terms (231):
cripto.L, flt3.S, hnrnpm.L, srsf1.S, rnaset2.L, actr2.L, gjb3.L, srsf5.L, hs3st2.L, fgfr2.L, brd4.L, raf1.L, plk4.L, il16.S, smad4.L, bcl2l2.S, cd44.L, nf1.L, il10.S, hsp90aa1.L, rab24.L, selenos.S, ca12.L, bmi1.L, pcsk5.L,
brd4.S, selenos.L, mtus1.S, tnfrsf1a.S, efnb2.L, ubr5.S, tgfbr2.S, stat6.S, pik3r2.L, birc7.L, ncoa6.S, pik3r5.S, rad21.L, map3k1.L, nos2.L, calu.S, pik3r3.L, fubp1.L, map2k7.L, anxa7.S, mycbp2.L, gstk1.S, flt3.L, rab24.S, stat4.L,
casp3.2.L, gsk3b.S, arpc2.L, srsf4.L, tyms.L, smad10.L, csnk1e.S, bmi1.S, ptprb.L, gata6.L, nos2.S, fam151a.S, slco1b3.L, akap12.L, smarcb1.L, ca2.L, gjb3.S, srsf1.L, efnb2.S, ncoa6.L, pfas.S, mbd4.L, calu.L, ncoa2.L, casp3.L,
fubp1.S, ccng2.L, chuk.S, pik3r2.S, mapk14.S, gsk3b.L, atg101.L, akap12.S, itgb3.L, ubr5.L, tpst1.L, srsf6.L, junb.S, uba52.S, anxa7.L, mapk8.S, actr1a.L, kmt2b.S, erbb3.S, bcl2.L, jak2.L, cbx7.L, igf2r.L, kdm3a.S, abhd5.L,
ptprb.S, stat6.L, utp23.L, col6a3.L, arpc2.S, tlr3.L, acvr2a.L, fgfr4.L, runx1.S, cd59.L, stat3.L, srsf5.S, rad21.S, cd44.S, rgs5.S, ccdc17.L, fech.L, actr3.L, csnk1d.S, tle5.S, slco1b3.S, fech.S, srsf6.S, gata6.S, gsto1.L,
cripto.2.S, rgs5.L, kmt2d.S, uba52.L, fosl1.L, mapk8.L, strap.L, borcs5.L, fgfr4.S, atg101.S, mapk1.L, ca2.S, mtus1.L, pcsk5.S, msh3.L, hpca.S, prkaa1.L, kcnh1.S, daxx.L, phf6.L, utp23.S, nbn.L, tdgf1.3.L, tpst1.S, stat1.S,
ccng2.S, crkl.S, crkl.L, gsto1.S, csnk1e.L, stat5b.L, actr1a.S, cripto.2.L, smad10.S, hpgd.L, casp7.L, mapk1.S, actr3.S, casp7.S, chaf1a.L, casp3.2.S, stat5b.S, srsf4.S, nr5a2.S, smad4.S, hpca.L, raf1.S, map3k1.S, jun.L, mycbp2.S,
col6a3.S, fos.L, jun.S, bcl2l2.L, erbb3.L, txnrd3.S, tnfrsf1a.L, cbx7.S, stra6.L, strap.S, kdm3a.L, gstk1.L, jak2.S, nf1.S, gpx3.L, csnk1d.L, xrcc5.L, il10.L, kmt2b.L, bcl2.S, tgfbr2.L, txnrd3.L, gstp1.L, actr2.S, gpx3.S,
rsph1.L, kmt2d.L, map2k7.S, junb.L, msh6.L, birc7.S, runx1.L, pcsk4.L, kcnh1.L, hpgd.S, tle5.L, plk4.S, fgfr2.S, ncoa2.S, chaf1a.S, smarcb1.S, pik3r5.L, abhd5.S, brd7.L, hs3st2.S, stat1.L, atr.L, phf6.S, stra6.S, mre11.L,
nr5a2.L, fosl1.S, il16.L, pik3r3.S, acvr2a.S, fos.S

Disease: colorectal cancer
A large intestine cancer that is located in the colon and/or located in the rectum.
Identifier: DOID:9256
Synonyms: colorectal cancers; CRC; malignant colorectal neoplasm; PLA2G2A-RELATED CONDITION; SMAD7-related condition
Parent terms: is a large intestine cancer; is a Colorectal Neoplasms
Child terms with annotated genes: colorectal carcinoma (230); rectum cancer (29); colon cancer (221)
